Organism: Saccharomyces cerevisiae
Source: YeastEnrichr library GO Cellular Component 2018
Set type: genes annotated to a Gene Ontology cellular component

Genes (37):
CDC14, POP1, POP3, RPP1, RPA34, POP8, CHD1, HAS1, RPA190, RPA14, RPB10, NOP58, NOP56, RPA49, POP5, RIO1, RPB5, GRC3, RPR2, RPA135, POP4, RPA12, POP7, SIR2, NOP1,
SNU13, POP6, RPC19, RPC10, RPA43, SNM1, RRP9, RPO26, ISW1, RPC40, RPB8, NET1

Gene set: nucleolar part (GO:0044452)
